Organism: Homo sapiens
Source: miEAA, NPInter mature

microRNAs (10):
hsa-miR-93-3p, hsa-miR-489-3p, hsa-miR-29c-3p, hsa-miR-3153, hsa-miR-615-3p, hsa-miR-29b-2-5p, hsa-miR-29a-3p, hsa-miR-610, hsa-miR-920, hsa-miR-542-3p

microRNA set: DVL3
